Organism: Schizosaccharomyces pombe
Source: PomBase single-locus phenotype annotations

Genes whose perturbation gives this phenotype (1):
- pdb1: agg1-45 (unknown, Not assayed or wild type, Enzyme assay data) PMID:7828917; agg1-32 (unknown, Enzyme assay data) PMID:7851743

Phenotype: decreased pyruvate dehydrogenase activity
A molecular function phenotype in which the observed rate of pyruvate dehydrogenase activity is decreased.
Identifier: FYPO:0000916
Synonyms: decreased PDH activity; reduced pyruvate dehydrogenase activity
Parent terms: is a decreased catalytic activity; is a abnormal pyruvate dehydrogenase activity
